CMAHP
Homo sapiens, miEAA, NPInter mature

microRNAs (4):
- hsa-miR-149-3p
- hsa-miR-3064-3p
- hsa-miR-488-3p
- hsa-miR-6504-3p
